Set: osteoblast proliferation (GO:0033687)
Species: Danio rerio
Database: FishEnrichr library GO Biological Process GeneRIF Predicted zscore
Set type: genes predicted for the term from their co-expression with genes already linked to it

Genes (74):
plod1a ism1 inppl1a serpinh1b jupa bmp3 bmp2a sulf1 dusp6 vclb efnb2b fgf3 dld nog1 ybx1 fzd2 tbxta lamb1a alcamb col4a6 vangl2 net1 gli2b yap1 foxc1a
cemip2 col4a5 gli2a fgfr2 slc16a1b akt2 sparc col18a1a eif3ha rab11a pes1 notch3 foxa3 fbn3 pcdh18b smo fzd7a krt8 wnt5b dlx3b cdh2 erbb2 frem1b shhb sfrp1a
rasl11b cyp26b1 boc ephb4b amotl2a igf2bp1 sdc2 cdon dlc fgfr1a sec31a wls pard6gb sox9a mmp14a ajuba id1 naca arf1 creb3l2 ackr3b gpc4 sfrp5 crabp2a
